Microtus guatemalensis: curated Gene Ontology annotations
Source: UniProt-GOA
Evidence codes: ISS sequence or structural similarity

mitochondrial inner membrane (cellular component, GO:0005743)
- MT-CYB (Cytochrome b): located in, ISS
